negative regulation of CD40 signaling pathway (GO:2000349)
Homo sapiens, miEAA, GO Annotations indirect mature

microRNAs (84):
hsa-let-7a-5p, hsa-let-7e-5p, hsa-miR-125a-5p, hsa-miR-125b-5p, hsa-miR-130a-5p, hsa-miR-141-5p, hsa-miR-18a-5p, hsa-miR-194-5p, hsa-miR-19a-3p, hsa-miR-19a-5p, hsa-miR-19b-3p, hsa-miR-21-5p, hsa-miR-2278, hsa-miR-23a-3p, hsa-miR-23b-3p, hsa-miR-23c, hsa-miR-24-3p, hsa-miR-2682-3p, hsa-miR-26b-5p, hsa-miR-29a-3p, hsa-miR-29b-3p, hsa-miR-3121-5p, hsa-miR-3185, hsa-miR-335-3p, hsa-miR-3616-5p,
hsa-miR-3620-3p, hsa-miR-3658, hsa-miR-3679-3p, hsa-miR-3688-3p, hsa-miR-374a-5p, hsa-miR-3921, hsa-miR-412-3p, hsa-miR-4448, hsa-miR-4635, hsa-miR-4653-5p, hsa-miR-4659a-3p, hsa-miR-4659b-3p, hsa-miR-4667-3p, hsa-miR-4670-3p, hsa-miR-4682, hsa-miR-4709-3p, hsa-miR-4729, hsa-miR-4777-5p, hsa-miR-4778-3p, hsa-miR-496, hsa-miR-505-3p, hsa-miR-5093, hsa-miR-518d-5p, hsa-miR-518e-5p, hsa-miR-518f-5p,
hsa-miR-519a-5p, hsa-miR-519b-5p, hsa-miR-519c-5p, hsa-miR-520c-5p, hsa-miR-520g-5p, hsa-miR-522-5p, hsa-miR-523-5p, hsa-miR-526a-5p, hsa-miR-548ae-3p, hsa-miR-548ah-3p, hsa-miR-548aj-3p, hsa-miR-548am-3p, hsa-miR-548aq-3p, hsa-miR-548j-3p, hsa-miR-548x-3p, hsa-miR-5582-3p, hsa-miR-5692a, hsa-miR-5700, hsa-miR-573, hsa-miR-580-5p, hsa-miR-586, hsa-miR-6507-5p, hsa-miR-6754-3p, hsa-miR-6781-3p, hsa-miR-6795-3p,
hsa-miR-6802-3p, hsa-miR-6819-3p, hsa-miR-6826-3p, hsa-miR-6837-3p, hsa-miR-6865-3p, hsa-miR-6875-3p, hsa-miR-6877-3p, hsa-miR-6887-3p, hsa-miR-877-3p
